# Acute interstitial pneumonia

Organism: Homo sapiens
Source: DisGeNET, all sources
Class: Disease or Syndrome

Score below 0.1, mostly text-mined (88):
HMBS, PRSS1, CXCR5, CELA1, HLA-DRB1, SPINK1, AMY2A, CFTR, IFNA1, IFNA13, KRAS, LTA, LTBR, THY1, TLR4, TNF, FOXP3, IL33, ABCF1, APOA2, ARSA, B2M, CA2, CALCB, MS4A1,
CRP, CTLA4, DOCK3, EGFR, ENO1, FECH, HLA-A, HLA-E, HSPE1, IFN1@, CXCL8, IL10, IL13, IDO1, KCNA3, LAIR1, SMAD4, MST1, MT-ATP8, MVD, NGF, NTRK1, PEBP1, PKD1, PLAT,
MED1, PPBP, PPOX, SCT, SKI, SST, TGFB1, TGM2, TLR2, TP53, UROD, TFPI2, DEGS1, AIP, KNTC1, PDPN, LILRB1, MMRN1, SEC14L2, SMUG1, IGHV3OR16-7, IGHV3-69-1, CD274, IL22, TLR9,
KRT20, IL21, FCRL3, LINC01193, LOC390714, MIR150, MIR34A, MIR193B, MIR181D, CCR2, LOC102723407, LOC102724971, LOC105379528

UMLS: C1279945
